# Decreased Spleen White Pulp Amount MP:0008479

Organism: Mus musculus
Source: Enrichr library MGI Mammalian Phenotype Level 4 2024
Set type: genes associated with a phenotype
Resource: http://www.informatics.jax.org/

Genes (29):
- Abcc10 (ATP-binding cassette, sub-family C member 10)
- Dcc (DCC netrin 1 receptor)
- Ahr (aryl-hydrocarbon receptor)
- Arhgap1 (Rho GTPase activating protein 1)
- Bcl2 (B cell leukemia/lymphoma 2)
- Dkc1 (dyskeratosis congenita 1, dyskerin)
- Gata1 (GATA binding protein 1)
- Il2rg (interleukin 2 receptor, gamma chain)
- Jak2 (Janus kinase 2)
- Kif15 (kinesin family member 15)
- Lta (lymphotoxin A)
- Ltb (lymphotoxin B)
- Ltbr (lymphotoxin B receptor)
- Lyn (Lyn proto-oncogene, Src family tyrosine kinase)
- Myb (Myb proto-oncogene, transcription factor)
- Nkx2-3 (NK2 homeobox 3)
- Prkdc (protein kinase, DNA activated, catalytic polypeptide)
- Rag2 (recombination activating gene 2)
- Recql4 (RecQ protein-like 4)
- Relb (Relb proto-oncogene, NFKB subunit)
- Rrm2b (ribonucleotide reductase M2 B (TP53 inducible))
- Stk4 (serine/threonine kinase 4)
- Tgfbr3 (transforming growth factor, beta receptor III)
- Tnf (tumor necrosis factor)
- Tnfsf11 (tumor necrosis factor (ligand) superfamily, member 11)
- Twsg1 (twisted gastrulation BMP signaling modulator 1)
- Vhl (von Hippel-Lindau tumor suppressor)
- Xrcc6 (X-ray repair cross complementing 6)
- Zfpm1 (zinc finger protein, multitype 1)
